# congenital vertical talus

Organism: Drosophila melanogaster
Source: Alliance of Genome Resources disease annotations
Evidence codes: IEA electronic annotation

A connective tissue disease characterized by dislocation of the talonavicular joint with vertical orientation of the talus and rigid dorsal dislocation of the navicular, equinus deformity of the calcaneus, abduction deformity of the forefoot, and contracture of the soft tissues of the hind- and mid-foot that has material basis in heterozygous mutation in the HOXD10 gene on chromosome 2q31.1.

Associated genes (1):
- Abd-B (Abdominal B): implicated via orthology, IEA based on HOXD10 (Hsa)

Identifier: DOID:0111568
Synonyms: Charcot-Marie-Tooth Disease, Foot Deformity of; congenital convex foot; congenital rocker-bottom foot; CVT; HOXD10-RELATED DISORDER; pes valgus, congenital convex
Parent terms: is a autosomal dominant disease; is a Charcot-Marie-Tooth disease; is a connective tissue disease; is a Congenital Foot Deformities
